Organism: Saccharomyces cerevisiae S288C
Source: Gene Ontology annotations
Aspect: biological process
Evidence codes: IBA biological aspect of ancestor; IDA direct assay; IEA electronic annotation; IGI genetic interaction; IMP mutant phenotype

Genes annotated directly (13):
- SLT2 (mitogen-activated serine/threonine-protein kinase SLT2): involved in, IDA PMID:16380504; IMP PMID:16380504
- YHI9 (Yhi9p): involved in, IMP PMID:16582425
- YOS9 (Yos9p): involved in, IMP PMID:22298424; IEA; IBA
- VPS74 (Vps74p): involved in, IMP PMID:16582425
- BCK1 (mitogen-activated protein kinase kinase kinase BCK1): involved in, IMP PMID:16380504
- EDE1 (Ede1p): involved in, IMP PMID:16582425
- BXI1 (Bxi1p): involved in, IMP PMID:21673967; IBA
- HAC1 (transcription factor HAC1): involved in, IMP PMID:16582425; IMP PMID:8898193
- ULI1 (Uli1p): involved in, IMP PMID:19073890
- OPI1 (transcriptional regulator OPI1): involved in, IMP PMID:16582425; IBA
- HRD1 (E3 ubiquitin-protein ligase HRD1): involved in, IMP PMID:22298424
- DFM1 (Dfm1p): involved in, IGI with DER1 PMID:17083136; IMP PMID:17083136; IMP PMID:36689475; IBA
- IRE1 (bifunctional endoribonuclease/protein kinase IRE1): involved in, IMP PMID:8358794; IMP PMID:8513503; IEA

Genes annotated directly: involved in, IBA (5):
- DER1 (derlin)
- ERO1 (ER oxidoreductin)
- KAR2 (Hsp70 family ATPase KAR2)
- OTU1 (ubiquitin-specific protease OTU1)
- YSY6 (Ysy6p)

Further genes annotated to more specific terms (3):
MID2, SPT20, TRL1

GO term: endoplasmic reticulum unfolded protein response
The series of molecular signals generated as a consequence of the presence of unfolded proteins in the endoplasmic reticulum (ER) or other ER-related stress; results in changes in the regulation of transcription and translation.
Identifier: GO:0030968
Synonyms: ER unfolded protein response; erUPR
Parent terms: is a response to endoplasmic reticulum stress; is a intracellular signal transduction; part of cellular response to unfolded protein
Child terms with annotated genes: IRE1-mediated unfolded protein response (5)
